Phenotype: increased thyroid adenoma incidence
Species: Mus musculus
Database: Mouse Genome Informatics, Mammalian Phenotype annotations of single-gene genotypes
Description: greater than the expected number of a benign epithelial neoplasm with a glandular organization arising in the thyroid gland, occurring in a specific population in a given time period
Identifier: MP:0003496
Parent terms: is a increased thyroid tumor incidence; is a increased adenoma incidence

Genes whose perturbation gives this phenotype (5):
- Ccdc80 (coiled-coil domain containing 80): Ccdc80<tm1Ppal>/Ccdc80<tm1Ppal> PMID:25497869
- Men1 (multiple endocrine neoplasia 1): Men1<tm1Ctre>/Men1<+> PMID:11158604
- Nbn (nibrin): Nbn<tm1Zqw>/Nbn<+> PMID:14612522
- Pten (phosphatase and tensin homolog): Pten<tm1.1Hwu>/Pten<+> PMID:21493594
- Ret (ret proto-oncogene): Ret<tm1Giro>/Ret<+> PMID:17372903
